# B cell, Blood vessel

Organism: Mus musculus
Source: CellMarker 2.0
Tissue: Blood vessel
Condition: normal

Marker genes (3):
- C79b: experiment (PMID 35175542)
- Cd19 (CD19 antigen): experiment (PMID 30923344, 35175542)
- Cd79a (CD79A antigen (immunoglobulin-associated alpha)): experiment (PMID 35175542)

Cell Ontology: CL:0000236
Papers: Author Correction: Single-cell profiling reveals heterogeneity and functional patterning of GPCR expression in the vascular system. Nature communications 2019 (PMID 30923344) | Single-cell RNA sequencing reveals B cell-T cell interactions in vascular adventitia of hyperhomocysteinemia-accelerated atherosclerosis. Protein & cell 2022 (PMID 35175542)
